neurodevelopmental disorder with dysmorphic facies and thin corpus callosum
Xenopus laevis, Alliance of Genome Resources disease annotations

An autosomal dominant intellectual developmental disorder characterized by global developmental delay, impaired intellectual development with poor or absent speech and language, dysmorphic facial features, and corpus callosum abnormalities that has material basis in heterozygous mutation in the SUPT16H gene on chromosome 14q11.2.

Identifier: DOID:0070469
Synonyms: NEDDFAC; SUPT16H-RELATED CONDITION
Parent terms: is a autosomal dominant intellectual developmental disorder; is a Facies; is a Agenesis of Corpus Callosum
Evidence codes: IEA electronic annotation

Associated genes (2):
- supt16h.S (SPT16 homolog, facilitates chromatin remodeling subunit S homeolog): implicated via orthology, IEA based on SUPT16H (Hsa)
- supt16h.L (SPT16 homolog, facilitates chromatin remodeling subunit L homeolog): implicated via orthology, IEA based on SUPT16H (Hsa)
